Organism: Homo sapiens
Source: DisGeNET, all sources
Class: Finding

Score 0.1 to 0.3 (19):
- ADD3 (adducin 3)
- FUS (FUS DNA/RNA binding protein)
- HLA-DQB1 (major histocompatibility complex, class II, DQ beta 1)
- MAPT (microtubule associated protein tau)
- PDGFRB (platelet derived growth factor receptor beta)
- PRNP (prion protein (Kanno blood group))
- SPG7 (SPG7 matrix AAA peptidase subunit, paraplegin)
- ELOVL4 (ELOVL fatty acid elongase 4)
- VAMP1 (vesicle associated membrane protein 1)
- VCP (valosin containing protein)
- PLA2G6 (phospholipase A2 group VI)
- SYNJ1 (synaptojanin 1)
- SQSTM1 (sequestosome 1)
- ATP13A2 (ATPase cation transporting 13A2)
- TARDBP (TAR DNA binding protein)
- TBK1 (TANK binding kinase 1)
- FA2H (fatty acid 2-hydroxylase)
- C9orf72 (C9orf72-SMCR8 complex subunit)
- CHCHD10 (coiled-coil-helix-coiled-coil-helix domain containing 10)

Disease: Supranuclear gaze palsy
UMLS: C1720037
